right ventricle (part 1 of 2)
Sus scrofa, TISSUES (Jensen lab), experiments channel; confidence from 1 to 5

The lower right chamber of the heart that receives deoxygenated blood from the right atrium and pumps it under low pressure into the lungs via the pulmonary artery.

Identifier: BTO:0001630
Parent terms: part of heart ventricle
Aspect: BrendaTissueOBO

Genes annotated directly: confidence 1, Cardiac proteome (5503):
A0A286ZNZ8_PIG, A0A286ZS34_PIG, A0A287AW63_PIG, A0A287B4H3_PIG, A0A287BAP6_PIG, A0A287BDP1_PIG, A0A287BKE9_PIG, A0A287BMT3_PIG, A0A480RQR3_PIG, A0A5G2QCF0_PIG, A0A5G2QDV5_PIG, A0A5G2QG23_PIG, A0A5G2QKX6_PIG, A0A5G2QNQ5_PIG, A0A5G2QSM7_PIG, A0A5G2QXZ6_PIG, A0A5G2R693_PIG, A0A5G2R996_PIG, A0A5G2R9S5_PIG, A0A5G2RHI4_PIG, A0A5G2RNA6_PIG, AAAS, AACS, AAK1, AAMDC,
AAMP, AARS1, AARS2, AASDHPPT, ABCA6, ABCA8, ABCA9, ABCB1, ABCB10, ABCB6, ABCB7, ABCB8, ABCC1, ABCC3, ABCC9, ABCD1, ABCD3, ABCE1, ABCF1, ABCF2, ABCF3, ABHD10, ABHD12, ABHD14A, ABHD16A,
ABHD18, ABHD2, ABHD4, ABHD5, ABHD6, ABI1, ABI3BP, ABL1, ABLIM1, ABLIM2, ABR, ABRA, ABRACL, ABRAXAS1, ABRAXAS2, ABTB2, ACAA1, ACACA, ACACB, ACAD10, ACAD11, ACAD9, ACAP2, ACAT2, ACBD3,
ACBD5, ACBD6, ACCS, ACE, ACIN1, ACLY, ACOT4, ACOT7, ACOT8, ACOX1, ACOX2, ACOX3, ACP1, ACP2, ACP6, ACSBG2, ACSL3, ACSL4, ACSL5, ACSL6, ACSM3, ACSM5, ACSS2, ACTA2, ACTB,
ACTL6A, ACTN1, ACTR10, ACTR1A, ACTR1B, ACTR2, ACTR3, ACTR3B, ACTR5, ACVR1, ACYP1, ADA, ADAM10, ADAM17, ADAM22, ADAM9, ADAMTSL4, ADAR, ADCK2, ADCK5, ADCY5, ADCY6, ADD1, ADD2, ADD3,
ADGRA2, ADGRE5, ADGRF5, ADGRG1, ADGRL2, ADGRL4, ADI1, ADIRF, ADK, ADNP, ADO, ADPGK, ADPRH, ADPRM, ADPRS, ADSL, ADSS1, ADSS2, AEBP1, AFAP1L1, AFDN, AFG1L, AFG2A, AFG2B, AFM,
AFTPH, AGA, AGAP1, AGAP3, AGFG1, AGFG2, AGK, AGO1, AGO2, AGPAT1, AGPAT2, AGPAT3, AGPAT4, AGPAT5, AGPS, AGRN, AGT, AGTRAP, AHCTF1, AHCY, AHCYL1, AHCYL2, AIDA, AIF1, AIFM2,
AIG1, AIMP1, AIMP2, AIP, AJUBA, AK4, AK6, AKAP11, AKAP12, AKAP13, AKAP5, AKAP6, AKAP8, AKAP8L, AKAP9, AKR1A1, AKR7A2, AKT1S1, AKT2, AKT3, AKTIP, ALAS1, ALCAM, ALDH16A1, ALDH18A1,
ALDH1A1, ALDH1A2, ALDH1A3, ALDH1B1, ALDH1L1, ALDH1L2, ALDH2, ALDH9A1, ALG11, ALG13, ALG2, ALG5, ALG9, ALKBH5, ALKBH7, ALOX15, ALOX15B, ALOX5, ALOX5AP, ALPK2, ALS2, AMBP, AMDHD2, AMFR, AMIGO3,
AMOTL2, AMPD3, AMT, ANAPC1, ANAPC5, ANAPC7, ANG, ANGEL2, ANGPT1, ANGPT2, ANGPTL2, ANK1, ANK2, ANKFY1, ANKHD1, ANKIB1, ANKLE2, ANKMY2, ANKRD1, ANKRD13A, ANKRD17, ANKRD2, ANKRD27, ANKRD28, ANKRD40,
ANKRD44, ANKRD46, ANKRD50, ANKRD6, ANKS1A, ANO10, ANO6, ANP32A, ANP32E, ANPEP, ANTXR1, ANTXR2, ANXA4, ANXA7, ANXA8, AOX1, AP1B1, AP1G1, AP1M1, AP1S1, AP1S2, AP2A1, AP2A2, AP2B1, AP2M1,
AP2S1, AP3B1, AP3D1, AP3M1, AP3S2, AP4B1, AP4E1, AP4S1, APAF1, APBB1, APBB2, APC, APEH, APEX1, API5, APIP, APLF, APLP2, APMAP, APOA2, APOA4, APOB, APOBEC3B, APOBR, APOC2,
APOC3, APOD, APOE, APOF, APOF-2, APOH, APOM, APOO, APP, APPL2, AQR, ARAF, ARAP1, ARAP3, ARB2A, ARCN1, ARF1, ARF3, ARF5, ARF6, ARFGAP2, ARFGAP3, ARFGEF1, ARFGEF2, ARFGEF3,
ARFIP1, ARG1, ARG2, ARGLU1, ARHGAP1, ARHGAP10, ARHGAP12, ARHGAP17, ARHGAP18, ARHGAP21, ARHGAP24, ARHGAP25, ARHGAP27, ARHGAP29, ARHGAP31, ARHGAP35, ARHGAP4, ARHGAP45, ARHGAP5, ARHGAP6, ARHGDIB, ARHGEF1, ARHGEF10L, ARHGEF11, ARHGEF12,
ARHGEF15, ARHGEF17, ARHGEF18, ARHGEF2, ARHGEF40, ARHGEF6, ARHGEF7, ARHGEF9, ARID1A, ARID1B, ARID2, ARID4A, ARID4B, ARIH2, ARL1, ARL15, ARL2, ARL3, ARL6, ARL6IP1, ARL6IP4, ARL6IP5, ARL6IP6, ARL8B, ARMC1,
ARMC10, ARMC2, ARMC6, ARMC8, ARMCX3, ARMH3, ARNT, ARPC1A, ARPC1B, ARPC2, ARPC3, ARPC4, ARPC5, ARPC5L, ARPIN, ARRB1, ARRB2, ARSA, ART3, ART4, ARVCF, AS3MT, ASAH1, ASAP2, ASB11,
ASB13, ASB15, ASB18, ASB2, ASB4, ASB5, ASCC2, ASCC3, ASH2L, ASL, ASNS, ASPA, ASPH, ASPN, ASRGL1, ASS1, ATAD1, ATAD3A, ATAT1, ATE1, ATF7, ATF7IP, ATG12, ATG16L1, ATG2B,
ATG3, ATG5, ATG7, ATG9A, ATIC, ATL1, ATL2, ATL3, ATN1, ATOX1, ATP13A1, ATP13A3, ATP1A3, ATP1A4, ATP1B2, ATP1B3, ATP1B4, ATP23, ATP2B1, ATP2B2, ATP2B3, ATP2B4, ATP2C1, ATP4B, ATP5MK,
ATP6, ATP6AP2, ATP6V0A1, ATP6V0D1, ATP6V1A, ATP6V1B1, ATP6V1B2, ATP6V1C1, ATP6V1D, ATP6V1E1, ATP6V1E2, ATP6V1F, ATP6V1G2, ATP6V1H, ATP7A, ATP8A1, ATP9A, ATPAF2, ATRX, ATXN1, ATXN10, ATXN1L, ATXN2, ATXN2L, ATXN3,
AUH, AUP1, AVEN, AVIL, AVL9, AZGP1, AZI2, AZU1, B2M, B3GAT3, B3GLCT, B4GAT1, BABAM1, BABAM2, BACC1, BAD, BAG1, BAG2, BAG3, BAG5, BAG6, BAIAP2, BAIAP2L1, BAK1, BANF1,
BANP, BASP1, BAX, BAZ1B, BBLN, BCAP29, BCAP31, BCAR1, BCAS3, BCCIP, BCKDHB, BCKDK, BCL10, BCL2L1, BCL2L13, BCL2L15, BCL7C, BCL9L, BCLAF1, BCS1L, BDH2, BECN1, BET1L, BGN, BICD2,
BID, BIN1, BIN2, BIN3, BIRC6, BLMH, BLNK, BLOC1S1, BLOC1S2, BLOC1S4, BLOC1S5, BLOC1S6, BLTP1, BLTP3A, BLVRA, BMP10, BMP2K, BNIP1, BNIP3, BNIP3L, BOD1, BOD1L1, BOLA1, BOLA3, BORCS5,
BORCS6, BORCS7, BPHL, BPNT1, BPNT2, BRAF, BRCC3, BRD2, BRD3, BRD4, BRD8, BRI3BP, BRIX1, BRK1, BRMS1L, BROX, BSCL2, BSDC1, BSG, BST1, BTBD1, BTD, BTF3, BTNL9, BUB3,
BUD13, BUD23, BUD31, BZW1, BZW2, C11orf54, C11orf68, C12H17orf75, C12orf10, C12orf65, C14H12orf43, C15orf40, C15orf48, C16orf70, C16orf91, C18orf25, C19orf12, C19orf25, C19orf47, C19orf53, C1H15orf61, C1orf198, C1orf21, C1orf53, C1QA,
C1QC, C2, C20orf27, C2CD2, C2CD2L, C2CD5, C2H11orf58, C2H11orf98, C2orf76, C2orf88, C4BPA, C4BPB, C4H1orf52, C4H8orf33, C4orf33, C5, C5AR1, C5H12orf57, C5orf51, C6, C6H19orf33, C6H1orf174, C6H1orf50, C6orf136, C7,
C7orf25, C7orf50, C8A, C8B, C8G, C8orf37, C8orf82, C9, C9orf64, C9orf78, CA1, CA14, CA2, CA3, CA4, CA5B, CAB39, CAB39L, CABIN1, CACNA2D1, CACNB2, CACNG6, CACUL1, CAD, CADM3,
CADM4, CALCOCO1, CALCOCO2, CALCRL, CALML4, CAMK1, CAMK1D, CAMK2A, CAMK2G, CAMKK1, CAMKK2, CAMLG, CAMSAP1, CAMSAP2, CAND1, CAND2, CAP1, CAP2, CAPG, CAPN1, CAPN2, CAPN5, CAPN7, CAPNS1, CAPRIN1,
CAPZA1, CARD19, CARHSP1, CARM1, CARNMT1, CARS1, CARS2, CASC3, CASK, CASKIN1, CASP1, CASP10, CASP3, CASP6, CASP8, CASQ1, CASTOR1, CASTOR2, CASZ1, CAV2, CAVIN3, CBL, CBLL1, CBR1, CBR3,
CBR4, CBX1, CBX3, CBX8, CC2D1A, CC2D1B, CCAR1, CCAR2, CCDC102A, CCDC12, CCDC122, CCDC124, CCDC127, CCDC141, CCDC146, CCDC150, CCDC170, CCDC186, CCDC22, CCDC25, CCDC28A, CCDC43, CCDC47, CCDC50, CCDC51,
CCDC6, CCDC69, CCDC8, CCDC80, CCDC85A, CCDC86, CCDC88A, CCDC9, CCDC90B, CCDC93, CCDC97, CCDC9B, CCHCR1, CCK, CCL16, CCM2, CCN2, CCNH, CCNT1, CCNT2, CCNY, CCNYL1, CCPG1, CCS, CCSER2,
CCT7, CCZ1, CD109, CD14, CD151, CD177, CD180, CD200, CD248, CD276, CD2AP, CD2BP2, CD34, CD36, CD38, CD44, CD47, CD48, CD55, CD58, CD59, CD5L, CD63, CD68, CD93,
CD99L2, CDC23, CDC26, CDC34, CDC37, CDC37L1, CDC40, CDC42, CDC42BPA, CDC42BPB, CDC42BPG, CDC42EP1, CDC42EP2, CDC42EP3, CDC42EP4, CDC5L, CDC73, CDH1, CDH11, CDH13, CDIPT, CDK11, CDK13, CDK14, CDK16,
CDK17, CDK18, CDK2, CDK2AP1, CDK3, CDK4, CDK5, CDK5RAP3, CDK6, CDK9, CDKAL1, CDKN1B, CDKN2AIP, CDKN2C, CDNF, CDR2L, CDS2, CDV3, CEBPZOS, CELF1, CEMIP2, CEND1, CENPF, CENPT, CENPV,
CEP112, CEP131, CEP162, CEP170, CEP295, CEP41, CEP68, CEP85, CEPT1, CERCAM, CERS2, CERS4, CERT1, CES3, CETN2, CFAP20, CFAP298, CFAP36, CFAP410, CFD, CFH, CFI, CFL1, CFP, CGNL1,
CHCHD1, CHCHD2, CHCHD4, CHCHD5, CHD1L, CHD3, CHD4, CHD7, CHD8, CHDH, CHERP, CHGB, CHID1, CHL1, CHM, CHMP1A, CHMP2A, CHMP2B, CHMP3, CHMP4A, CHMP4B, CHMP4C, CHMP5, CHMP6, CHN1,
CHORDC1, CHP1, CHTOP, CHUK, CIAO1, CIAO2B, CIAO3, CIAPIN1, CIBAR1, CIC, CIDEA, CINP, CIRSR, CISD2, CISD3, CITED1, CIZ1, CKAP4, CKAP5, CKB, CKMT1A, CLASP1, CLASP2, CLCC1, CLCN3,
CLDN5, CLEC14A, CLEC16A, CLEC3B, CLIC2, CLIC4, CLIC5, CLINT1, CLIP1, CLIP2, CLN5, CLNS1A, CLP1, CLPB, CLPP, CLPTM1, CLPX, CLSTN1, CLTB, CLU, CLUH, CLYBL, CMAS, CMBL, CMPK1,
CMPK2, CMSS1, CMTR1, CMYA5, CNDP2, CNGB1, CNKSR3, CNN1, CNN2, CNN3, CNNM3, CNOT1, CNOT10, CNOT11, CNOT2, CNOT3, CNOT4, CNOT7, CNOT9, CNP, CNPY2, CNPY3, CNRIP1, CNTF, CNTFR,
CNTLN, CNTN1, CNTN4, COA4, COA7, COASY, COBLL1, COG1, COG2, COG3, COG4, COG5, COG6, COG7, COG8, COIL, COL11A1, COL12A1, COL15A1, COL18A1, COL1A2, COL3A1, COL4A1, COL4A2, COL5A1,
COL5A2, COL6A1, COL6A5, COLGALT1, COMMD1, COMMD10, COMMD2, COMMD3, COMMD4, COMMD6, COMMD8, COMMD9, COMP, COMTD1, COPA, COPB1, COPB2, COPE, COPG1, COPG2, COPS2, COPS3, COPS4, COPS5, COPS7A,
COPS8, COPS9, COPZ1, COPZ2, COQ10A, COQ10B, COQ4, COQ5, CORIN, CORO1A, CORO1B, CORO1C, CORO2B, CORO6, COX1, COX11, COX15, COX16, COX17, COX18, COX19, COX3, COX6A1, COX7A2, COX7A2L,
COX7B, COX7C, COXFA4L2, CPB2, CPD, CPEB3, CPEB4, CPLX1, CPN1, CPN2, CPNE1, CPNE2, CPNE3, CPOX, CPPED1, CPQ, CPSF2, CPSF3, CPSF4, CPSF6, CPSF7, CPT1A, CPT1C, CPXM2, CRABP1,
CRBN, CREB1, CREBBP, CREBRF, CREG1, CRELD1, CRELD2, CRIP3, CRISP3, CRKL, CRLF3, CRMP1, CROCC, CROT, CRP, CRPPA, CRTAP, CRTC1, CRTC3, CRYBG3, CRYL1, CRYM, CRYZ, CRYZL1, CSAD,
CSDE1, CSE1L, CSF1R, CSK, CSNK1A1, CSNK1G3, CSNK2A1, CSNK2A2, CSPG4, CSRNP1, CSRP1, CSRP2, CST3, CSTB, CSTF1, CSTF2, CSTF2T, CSTF3, CTBP2, CTCF, CTDP1, CTDSPL2, CTF1, CTH, CTIF,
CTNNA3, CTNND1, CTPS1, CTPS2, CTR9, CTRC, CTSA, CTSB, CTSC, CTSH, CTSS, CTSV, CTSZ, CTTNBP2NL, CUEDC2, CUL1, CUL2, CUL3, CUL4B, CUL5, CUL7, CUTA, CUTC, CUX1, CWC15,
CWC22, CWC27, CWF19L1, CXADR, CXorf38, CXorf56, CXXC1, CXXC5, CYB5A, CYB5B, CYB5R4, CYBB, CYBC1, CYBRD1, CYFIP2, CYGB, CYLD, CYP27A1, CYRIA, CYRIB, CYTB, CYTH1, CYTH2, CZIB, DAAM1,
DAAM2, DAB2, DAB2IP, DACH1, DAD1, DAGLA, DAPK2, DAPL1, DARS1, DARS2, DAZAP1, DBH, DBN1, DBNL, DCAF1, DCAF11, DCAF4, DCAF5, DCAF6, DCAF7, DCAF8, DCAKD, DCBLD1, DCHS1, DCP1A,
DCPH1, DCPS, DCTN2, DCTN3, DCTN4, DCTN5, DCTN6, DCTPP1, DCUN1D3, DCX, DDAH1, DDB1, DDHD1, DDHD2, DDO, DDOST, DDRGK1, DDX1, DDX18, DDX20, DDX21, DDX23, DDX24, DDX27, DDX28,
DDX39A, DDX3X, DDX42, DDX46, DDX50, DDX56, DDX6, DDX60, DEGS1, DEK, DENND10, DENND1A, DENND2B, DENND4B, DENND4C, DENND5A, DENR, DEPTOR, DERA, DERL1, DFFA, DGAT1, DGKA, DGKH, DGKK,
DGKZ, DHFR, DHODH, DHPS, DHRS1, DHRS13, DHRS3, DHRS7, DHRS7C, DHTKD1, DHX15, DHX16, DHX29, DHX30, DHX36, DHX57, DHX58, DHX8, DHX9, DIABLO, DIAPH1, DIAPH2, DICER1, DIMT1, DIP2B,
DIP2C, DIS3, DIS3L2, DKC1, DKK3, DLC1, DLG1, DLG2, DLG4, DLGAP4, DMAC1, DMAC2L, DMAP1, DMPK, DMTN, DMXL1, DNAAF10, DNAAF5, DNAAF6, DNAH12, DNAJA1, DNAJA2, DNAJA3, DNAJA4, DNAJB1,
DNAJB11, DNAJB12, DNAJB14, DNAJB2, DNAJB4, DNAJB5, DNAJB6, DNAJB8, DNAJC1, DNAJC10, DNAJC11, DNAJC13, DNAJC17, DNAJC19, DNAJC2, DNAJC21, DNAJC28, DNAJC3, DNAJC7, DNAJC8, DNAJC9, DNASE1L1, DNASE2, DND1, DNM1,
DNM2, DNMBP, DNMT1, DNPEP, DNPH1, DNTTIP1, DNTTIP2, DOCK1, DOCK10, DOCK11, DOCK4, DOCK5, DOCK7, DOCK9, DOHH, DOK1, DOK2, DOK7, DPCD, DPF2, DPF3, DPH1, DPH5, DPM1, DPP3,
DPP4, DPP7, DPP8, DPP9, DPT, DPY19L1, DPY30, DPYD, DR1, DRAP1, DRG1, DSC2, DSG2, DSN1, DST, DSTN, DTD1, DTD2, DTNA, DTNB, DTWD1, DTX3L, DUSP12, DUSP19, DUSP23,
DUSP26, DUSP28, DUSP3, DUT, DVL1, DVL2, DVL3, DXO, DYNC1H1, DYNC1I1, DYNC1I2, DYNC1LI1, DYNC1LI2, DYNC2I2, DYNLL1, DYNLL2, DYNLRB1, DYNLT1, DYNLT3, DYRK1A, DYSF, DZANK1, EARS2, EBAG9, EBF3,
EBNA1BP2, EBP, ECD, ECE1, ECE2, ECHDC1, ECHDC2, ECHDC3, ECM1, ECPAS, ECSIT, EDC3, EDC4, EDEM1, EDF1, EEF1B2, EEF1E1, EEF2K, EEFSEC, EFEMP1, EFEMP2, EFHD1, EFL1, EFNA1, EFNA5,
EFNB2, EFR3B, EFTUD2, EGFLAM, EGFR, EGLN1, EHBP1, EHBP1L1, EHHADH, EHMT2, EI24, EIF1, EIF1AD, EIF1AY, EIF1B, EIF2A, EIF2AK2, EIF2B1, EIF2B2, EIF2B3, EIF2B5, EIF2D, EIF2S1, EIF2S2, EIF2S3,
EIF3A, EIF3D, EIF3E, EIF3G, EIF3H, EIF3I, EIF3J, EIF3K, EIF3L, EIF3M, EIF4A1, EIF4A2, EIF4A3, EIF4E, EIF4E2, EIF4E3, EIF4EBP1, EIF4EBP2, EIF4ENIF1, EIF4G1, EIF4G2, EIF4G3, EIF5, EIF5B, EIF6,
EIPR1, ELAC2, ELANE, ELAVL1, ELF1, ELF2, ELMO2, ELMOD2, ELOA, ELOB, ELOC, ELOF1, ELOVL1, ELP1, ELP2, ELP3, ELP4, ELP5, ELP6, EMC1, EMC10, EMC2, EMC3, EMC4, EMC7,
EMC8, EMC9, EMILIN1, EMILIN2, EMILIN3, EML1, EML2, EML3, EML4, EML5, ENAH, ENDOD1, ENG, ENO2, ENOPH1, ENOSF1, ENOX2, ENPEP, ENPP1, ENPP2, ENPP6, ENSA, ENSSSCP00000017960, ENTPD1, ENTPD5,
ENTPD6, ENTREP1, EOGT, EP300, EP400, EPB41, EPB41L1, EPB42, EPHA4, EPHA7, EPHX2, EPM2AIP1, EPN3, EPS15, EPS15L1, EPS8, EPX, ERAL1, ERAP1, ERBB2, ERBIN, ERC1, ERCC3, ERCC5, ERG,
ERGIC1, ERGIC2, ERGIC3, ERH, ERI3, ERLEC1, ERLIN2, ERMP1, ERO1A, ERO1B, ERP29, ERP44, ESAM, ESF1, ESRRA, ESS2, ESYT1, ESYT2, ETF1, ETFRF1, ETHE1, ETV6, EVI5, EVI5L, EVL,
EWSR1, EXD2, EXOC1, EXOC2, EXOC3, EXOC4, EXOC5, EXOC6, EXOC6B, EXOC7, EXOG, EXOSC1, EXOSC10, EXOSC2, EXOSC3, EXOSC4, EXOSC5, EXOSC6, EXOSC7, EXOSC8, EXOSC9, EXTL2, EXTL3, EYA3, F10,
F11R, F12, F13A1, F13B, F1RN91_PIG, F1RW79_PIG, F1RY71_PIG, F1SA35_PIG, F1SDC8_PIG, F1SF13_PIG, F1SF34_PIG, F1SHL4_PIG, F1SSK4_PIG, F1STV2_PIG, F2, F5, F8, F8A1, F9, FAAH, FABP7, FADD, FADS3, FAF1, FAF2,
FAH, FAM111A, FAM111B, FAM114A1, FAM114A2, FAM120A, FAM120B, FAM120C, FAM151B, FAM168A, FAM171A1, FAM185A, FAM20B, FAM219B, FAM234A, FAM32A, FAM3C, FAM43A, FAM50A, FAM53C, FAM76B, FAM78A, FAM8A1, FANCD2, FAP,
FAR1, FARP1, FARS2, FARSA, FARSB, FAS, FASN, FASTKD1, FASTKD2, FASTKD3, FASTKD4, FASTKD5, FAU, FAXC, FBH1, FBL, FBLIM1, FBLL1, FBLN1, FBLN2, FBLN5, FBN1, FBN2, FBP1, FBXL4,
FBXO21, FBXO22, FBXO3, FBXO30, FBXO4, FBXO40, FBXO42, FBXO7, FBXW5, FCER1G, FCGRT, FCHO2, FCHSD1, FCHSD2, FCN2, FCSK, FDPS, FDXR, FECH, FEN1, FER, FERMT2, FERMT3, FES, FETUB,
FEZ2, FGD4, FGD5, FGF1, FGF13, FGF2, FGFR1, FGFR1OP2, FGGY, FGL2, FHAD1, FHIP1B, FHL2, FHL3, FHOD1, FHOD3, FIBP, FIG4, FILIP1, FILIP1L, FIP1L1, FIS1, FITM2, FKBP10, FKBP14,
FKBP15, FKBP1B, FKBP2, FKBP4, FKBP5, FKBP7, FKBP8, FKBP9, FLAD1, FLNB, FLOT1, FLOT2, FLRT3, FLT1, FMNL1, FMNL2, FMNL3, FMO1, FMO2, FMOD, FMR1, FN1, FN3K, FN3KRP, FNBP1,
FNBP1L, FNBP4, FNDC3A, FNDC3B, FNTA, FOCAD, FOLH1B, FOLR1, FOLR2, FOXK1, FOXN2, FOXO1, FOXO3, FOXRED1, FPGT, FRAS1, FREM2, FRG1, FRMD5, FRMD6, FRMD8, FRRS1, FRY, FRYL, FRZB,
FSD1L, FSD2, FTH1, FTL, FTSJ3, FUBP1, FUBP3, FUCA1, FUCA2, FUNDC1, FUNDC2, FUOM, FUS, FUT8, FXN, FXR1, FXR2, FYB1, FYCO1, FYN, FYTTD1, G3BP1, G3BP2, G6PD, GAA,
GAB1, GAB2, GABARAPL1, GABARAPL2, GABPB1, GABPB2, GADD45GIP1, GAK, GALK1, GALK2, GALM, GALNS, GALNT2, GALNT4, GALNT5, GALNT7, GALT, GAMT, GANAB, GAP43, GAPDHS, GAPVD1, GAR1, GARS1, GART,
GAS6, GAS7, GATA4, GATA6, GATAD2A, GATAD2B, GATB, GATC, GATD1, GATM, GBA1, GBA2, GBE1, GBF1, GBP1, GBP2, GCC2, GCDH, GCLC, GCLM, GCN1, GDE1, GDI1, GEMIN5, GEMIN6,
GET1, GET3, GFAP, GFER, GFM1, GFM2, GFOD1, GFPT1, GFPT2, GFUS, GGA1, GGA2, GGA3, GGACT, GGCT, GGCX, GGH, GGPS1, GGT5, GHDC, GHITM, GID8, GIGYF2, GIMAP4, GIPC1,
GIT1, GIT2, GJA1, GJA5, GK, GKAP1, GLA, GLB1, GLB1L, GLE1, GLG1, GLIPR2, GLMN, GLRX, GLRX3, GLRX5, GLS, GLT8D1, GLT8D2, GLTP, GLUL, GLYATL2, GLYCTK, GLYR1, GMDS,
GMFG, GMPPA, GMPR, GMPR2, GMPS, GNA11, GNA12, GNA13, GNA14, GNAI1, GNAI2, GNAI3, GNAS, GNB1L, GNB3, GNB5, GNG10, GNG14, GNG2, GNL1, GNL2, GNL3, GNL3L, GNLY, GNPAT,
GNPDA1, GNPDA2, GNPNAT1, GNS, GOLGA1, GOLGA2, GOLGA3, GOLGA4, GOLGA5, GOLGB1, GOLIM4, GOLM1, GOLM2, GOLPH3L, GON7, GOPC, GORASP1, GORASP2, GOSR1, GOSR2, GPAA1, GPALPP1, GPAT3, GPAT4, GPATCH11,
GPC1, GPC4, GPC6, GPCPD1, GPD1, GPHN, GPKOW, GPLD1, GPN1, GPRASP2, GPRASP3, GPRC5B, GPRC5C, GPSM3, GPX4, GPX5, GPX7, GPX8, GRAMD2B, GRB10, GRB14, GRB2, GREB1L, GRHPR, GRIA1,
GRIP2, GRIPAP1, GRK2, GRK3, GRK5, GRN, GRPEL1, GRSF1, GRWD1, GSDMD, GSDME, GSK3A, GSK3B, GSPT1, GSPT2, GSR, GSS, GSTA4, GSTM3, GSTO1, GTF2A2, GTF2B, GTF2E2, GTF2F1, GTF2F2,
GTF2H3, GTF2I, GTF3C1, GTF3C3, GTF3C4, GTF3C5, GTPBP1, GTPBP10, GTPBP8, GTSE1, GUCY1A1, GUCY1A2, GUCY1B1, GUF1, GUK1, GULP1, GUSB, H2AC20, H2AZ1, H2BC5, HABP2, HABP4, HACD1, HACD2, HACD3,
HACL1, HACL2, HAGH, HAPLN1, HAPLN3, HARS1, HARS2, HAT1, HAUS3, HAUS7, HAUS8, HBS1L, HBZ, HCCS, HCLS1, HDAC1, HDAC10, HDAC2, HDAC4, HDAC5, HDAC6, HDAC7, HDAC8, HDDC2, HDDC3,
HDGF, HDGFL2, HDGFL3, HDHD2, HDHD5, HEATR5A, HEATR5B, HEBP1, HEBP2, HECA, HECTD1, HECTD4, HECW1, HELZ, HEMK2, HERC1, HERC4, HERC6, HEXA, HEXB, HEXIM1, HGFAC, HGH1, HHATL, HIBCH,
HIC1, HIF1AN, HIGD1A, HIGD2A, HINT3, HIP1, HIP1R, HIRIP3, HK2, HK3, HLA-DRA, HLTF, HMBS, HMG20A, HMGB2, HMGCS1, HMGN2, HMGN3, HMGN4, HMGXB4, HMOX1, HMOX2, HNMT, HNRNPA0, HNRNPA3,
HNRNPAB, HNRNPC, HNRNPD, HNRNPDL, HNRNPF, HNRNPH2, HNRNPH3, HNRNPL, HNRNPLL, HNRNPR, HNRNPUL1, HNRNPUL2, HOGA1, HOMER1, HOMER2, HOMER3, HOOK3, HP1BP3, HPCA, HPF1, HPGD, HPRT1, HRH1, HRH4, HS1BP3,
HSBP1, HSD11B1, HSD17B11, HSD17B12, HSD17B4, HSD17B8, HSDL1, HSF1, HSPA12A, HSPA12B, HSPA13, HSPB3, HSPB8, HSPBP1, HSPH1, HTATIP2, HTATSF1, HTD2, HTRA2, HTT, HUS1, HUWE1, HYAL2, HYCC1, HYI,
HYOU1, HYPK, I3L7W9_PIG, I3L9K8_PIG, I3LBH4_PIG, I3LFU3_PIG, I3LKY7_PIG, I3LLG5_PIG, I3LM43_PIG, I3LND9_PIG, I3LQ36_PIG, I3LSZ9_PIG, IAH1, IARS1, IBA57, IBTK, ICA1, ICAM1, IDE, IFI30, IFI35, IFI44, IFI44L, IFIT1, IFIT2,
IFIT5, IFITM1, IFT25, IFT27, IFT43, IGBP1, IGDCC4, IGF1, IGF1R, IGF2BP2, IGF2R, IGFALS, IGFBP2, IGFBP4, IGFBP5, IGFBP7, IGSF1, IGSF3, IKBIP, IKBKB, IKBKG, IL16, IL1RAP, IL33, IL6ST,
ILF2, ILKAP, ILRUN, IMMP1L, IMPA1, IMPDH1, INA, INF2, INIP, INMT, INPP1, INPP4A, INPP4B, INPP5A, INPP5D, INPP5F, INPPL1, INSR, INTS1, INTS11, INTS13, INTS14, INTS3, INTS4, INTS6,
INTS9, IPO11, IPO13, IPO4, IPO5, IPO7, IPO8, IPO9, IQGAP1, IQGAP2, IQSEC1, IRAG1, IRAK1, IRAK4, IRF2, IRF2BP1, IRF3, IRF9, IRGQ, IRS1, ISCA2, ISCU, ISG15, ISLR, ISOC1,
IST1, ITFG2, ITGA1, ITGA10, ITGA11, ITGA2B, ITGA3, ITGA5, ITGA6, ITGA8, ITGA9, ITGAL, ITGAM, ITGAV, ITGB1BP2, ITGB2, ITGB3, ITGB4, ITGB5, ITIH1, ITIH2, ITIH3, ITIH5, ITM2B, ITPA,
ITPK1, ITPKC, ITPR3, ITSN1, ITSN2, IVNS1ABP, JAG1, JAK1, JAK2, JAM2, JAM3, JCAD, JCHAIN, JMJD6, JMY, JPH1, JPH2, JPH3, JPT1, JPT2, JUP, K7GNK3_PIG, KALRN, KANK1, KANK3,
KANSL2, KANSL3, KARS1, KAT8, KATNAL1, KATNB1, KBTBD11, KCMF1, KCNJ2, KCNJ3, KCNJ4, KCNJ5, KCNJ8, KCTD10, KCTD12, KCTD9, KDM1A, KDM3B, KDM6A, KDR, KDSR, KHDC4, KHDRBS1, KHNYN, KHSRP,
KIAA0754, KIAA0930, KIAA1143, KIAA1191, KIAA1217, KIAA1671, KIF13A, KIF13B, KIF16B, KIF1B, KIF1C, KIF20B, KIF21A, KIF2A, KIF3A, KIF3B, KIF3C, KIF5C, KIFAP3, KIFBP, KIRREL1, KLC1, KLC2, KLC4, KLHDC3,
KLHDC4, KLHL21, KLHL22, KLHL30, KLHL31, KLHL41, KLKB1, KMT2C, KMT2D, KNG1, KPNA1, KPNA2, KPNA3, KPNA5, KRAS, KRR1, KRT10, KRT2, KRT27, KRT5, KRT75, KRT8, KSR1, KTI12, KXD1,
KY, KYAT1, KYAT3, L1CAM, L2HGDH, LACTB, LACTB2, LAD1, LAGE3, LAMA2, LAMA2-2, LAMA4, LAMB2, LAMP1, LAMP2, LAMTOR1, LAMTOR2, LAMTOR3, LAMTOR4, LAMTOR5, LANCL1, LANCL2, LARGE1, LARP1, LARP4,
LARP4B, LARS1, LARS2, LAS1L, LAT2, LATS1, LBP, LCA5L, LCAT, LCLAT1, LCN2, LCP1, LCP2, LDB1, LDHC, LDHD, LDLRAP1, LEMD2, LEMD3, LENG8, LEO1, LETM2, LGALS3, LGALS9, LGALSL,
LGMN, LHFPL2, LHPP, LIAS, LIF, LIG1, LIG3, LIG4, LIMA1, LIMCH1, LIMD1, LIMS1, LIMS2, LIN7A, LIN7C, LIPA, LIPE, LIPT2, LIX1L, LLPH, LMAN1, LMAN2, LMAN2L, LMBRD1, LMBRD2,
LMCD1, LMF2, LMNB2, LMO7, LMOD2, LMTK2, LNP1, LNPEP, LNPK, LOC100127131, LOC100152536, LOC100153925, LOC100157017, LOC100157391, LOC100512195, LOC100512873, LOC100512926, LOC100513346, LOC100514282, LOC100514912, LOC100515788, LOC100515837, LOC100516957, LOC100517145, LOC100517166,
LOC100519177, LOC100519675, LOC100520329, LOC100520401, LOC100520543, LOC100521688, LOC100521877, LOC100522401, LOC100522569, LOC100522887, LOC100523213, LOC100523244, LOC100523624, LOC100524144, LOC100524239, LOC100525346, LOC100526209, LOC100621287, LOC100621521, LOC100622590, LOC100622780, LOC100624077, LOC100624648, LOC100624650, LOC100625049,
LOC100625207, LOC100626015, LOC100736566, LOC100736951, LOC100737113, LOC100737265, LOC100737821, LOC100737981, LOC100738508, LOC100739080, LOC100739087, LOC100739490, LOC102159861, LOC102161654, LOC102162486, LOC102162880, LOC102165807, LOC102166306, LOC106506400, LOC110255326, LOC110255360, LOC110256581, LOC110258087, LOC110258323, LOC110259265,
LOC641352, LONP2, LOX, LPCAT1, LPCAT2, LPCAT4, LPGAT1, LPIN1, LPP, LPXN, LRBA, LRCH1, LRCH3, LRCH4, LRIF1, LRIG1, LRP12, LRPAP1, LRRC1, LRRC14, LRRC20, LRRC34, LRRC39, LRRC40, LRRC47,
LRRC4B, LRRC57, LRRC59, LRRC7, LRRC8A, LRRFIP1, LRRFIP2, LRRK2, LRRN1, LRSAM1, LSG1, LSM14A, LSM14B, LSM2, LSM3, LSM5, LSM6, LSM7, LSMEM2, LSS, LTA4H, LTBP1, LTBP2, LTF, LTN1,
LUC7L, LUC7L3, LUZP1, LVRN, LXN, LY6G5B, LYAR, LYN, LYPLA1, LYPLA2, LYPLAL1, LYRM1, LYRM7, LYSMD1, LYVE1, LYZ, LZIC, LZTFL1, LZTS1, M6PR, MACF1, MACO1, MACROH2A1, MACROH2A2, MAD1L1,
MADD, MAGED1, MAGI1, MAGOH, MAGOHB, MAGT1, MAIP1, MALT1, MAN2A1, MAN2B1, MAN2C1, MANBA, MANF, MAOA, MAP1A, MAP1B, MAP1LC3A, MAP1LC3B, MAP1S, MAP2, MAP2K2, MAP2K4, MAP2K6, MAP2K7, MAP3K15,
MAP3K20, MAP3K5, MAP3K7, MAP4K4, MAP6, MAP7D1, MAPDA, MAPK1, MAPK14, MAPK1IP1L, MAPK8, MAPK8IP3, MAPK9, MAPKAP1, MAPKAPK2, MAPKAPK3, MAPRE1, MAPRE2, MAPRE3, MAPT, MARCHF5, MARCKS, MARF1, MARK1, MARK2,
MARK3, MARS1, MASP1, MAST2, MAT2A, MAT2B, MATN2, MATR3, MAX, MAZ, MB21D2, MBD2, MBD3, MBLAC2, MBNL1, MBNL2, MBOAT2, MBOAT7, MBP, MBTPS2, MCAM, MCAT, MCC, MCCC1, MCCC2,
MCEE, MCF2L, MCFD2, MCL1, MCM2, MCM3, MCM3AP, MCM4, MCM5, MCMBP, MCRIP2, MCT7, MCU, MCUR1, MDC1, MDGA2, MDK, MDP1, ME1, ME2, MEA1, MECP2, MED1, MED11, MED12,
MED13, MED14, MED15, MED17, MED18, MED21, MED25, MED28, MED31, MED4, MED8, MED9, MEF2A, MEF2C, MEF2D, MEIS2, MEIS3, MEMO1, MEOX2, MEPCE, MESD, MEST, METAP1, METAP1D, METAP2,
METRNL, METTL13, METTL14, METTL15, METTL16, METTL17, METTL22, METTL3, METTL9, MFAP2, MFAP5, MFF, MFGE8, MFN2, MFSD1, MGAM2, MGAT1, MGAT2, MGLL, MGME1, MGMT, MGP, MGRN1, MGST3, MIA3,
MIB1, MICAL1, MICAL2, MICAL3, MICALL1, MICOS10, MICU1, MICU2, MID1, MIDEAS, MIEF1, MIEN1, MIER1, MIF4GD, MIGA2, MIMS2, MINDY1, MINK1, MINPP1, MIOS, MIPEP, MITF, MIX23, MKLN1, MKNK1,
MKNK2, MKRN1, MKRN2, MLEC, MLF2, MLH1, MLH3, MLLT10, MLLT11, MLST8, MLXIP, MMAB, MME, MMGT1, MMP2, MMRN2, MMS19, MMUT, MNAT1, MNDA, MOB1B, MOB4, MOCS1, MOCS3, MOGS,
MON1A, MON2, MORC2, MORC3, MORF4L1, MORF4L2, MOSPD2, MOV10, MPC2, MPDZ, MPI, MPO, MPP1, MPP7, MPPED2, MPZL1, MRAS, MRC1, MRC2, MRE11, MRI1, MRM3, MRPL1, MRPL10, MRPL11,
MRPL12, MRPL13, MRPL14, MRPL15, MRPL16, MRPL17, MRPL18, MRPL19, MRPL2, MRPL20, MRPL22, MRPL24, MRPL28, MRPL3, MRPL30, MRPL32, MRPL35, MRPL38, MRPL39, MRPL4, MRPL40, MRPL42, MRPL43, MRPL44, MRPL45,
MRPL46, MRPL47, MRPL48, MRPL49, MRPL50, MRPL51, MRPL52, MRPL53, MRPL54, MRPL55, MRPL9, MRPS10, MRPS11, MRPS14, MRPS15, MRPS17, MRPS18B, MRPS2, MRPS21, MRPS22, MRPS24, MRPS25, MRPS26, MRPS27, MRPS28,
MRPS30, MRPS31, MRPS33, MRPS34, MRPS35, MRPS5, MRPS6, MRPS7, MRPS9, MRRF, MRTFB, MRTO4, MSH2, MSH3, MSH4, MSH6, MSI1, MSL1, MSR1, MSRB1, MSRB2, MSRB3, MST1, MSTO1, MT3,
MTA2, MTA3, MTAP, MTARC1, MTARC2, MTCH1, MTCH2, MTCL1, MTDH, MTERF2, MTERF3, MTFMT, MTFP1, MTFR1L, MTG1, MTHFD1, MTHFD2, MTHFD2L, MTHFR, MTHFSD, MTIF2, MTM1, MTMR1, MTMR14, MTMR2,
MTMR3, MTMR7, MTMR9, MTO1, MTOR, MTPAP, MTR, MTREX, MTRF1, MTRF1L, MTSS1, MTSS2, MTUS2, MTX1, MTX2, MUL1, MVB12B, MVK, MX1, MX2, MXRA8, MYADM, MYBBP1A, MYBPC1, MYCBP2,
MYCT1, MYEF2, MYH13, MYH14, MYH15, MYH3, MYH7B, MYH8, MYL10, MYL12A, MYL9, MYLK, MYO18B, MYO19, MYO1B, MYO1D, MYO1E, MYO1F, MYO5A, MYO6, MYO9B, MYOF, MYOM3, MYOT, MYOZ2,
MYPN, MYZAP, MZB1, MZT1, N4BP1, NAA10, NAA15, NAA16, NAA25, NAA30, NAA35, NAA38, NAAA, NABP2, NACAD, NACC1, NADK2, NAF1, NAGA, NAGK, NAGLU, NAMPT, NANS, NAP1L1, NAP1L4
